# opioid receptor signaling pathway

Organism: Homo sapiens
Source: Harmonizome dataset GO Biological Process Annotations 2015
Set type: biological process

The series of molecular signals generated as a consequence of an opioid receptor binding to one of its physiological ligands. (Gene Ontology, GO_0038003)

Genes (8):
- NPBWR1 (neuropeptides B and W receptor 1)
- OPRD1 (opioid receptor delta 1)
- OPRK1 (opioid receptor kappa 1)
- OPRM1 (opioid receptor mu 1)
- OGFR (opioid growth factor receptor)
- NPBWR2 (neuropeptides B and W receptor 2)
- SIGMAR1 (sigma receptor chaperone 1)
- OPRL1 (opioid related nociceptin receptor 1)

Link: http://amigo.geneontology.org/amigo/term/GO:0038003
